# cel-miR-249

Organism: Caenorhabditis elegans
Source: TargetScan Worm 6.2
Method: predicted from conserved seed matches in 3' UTRs; 8mer sites are usually the strongest, then 7mer-m8 and 7mer-A1

Predicted targets with a conserved site (103):
adm-2, aka-1, alpha-B-crystallin, amt-2, C16D9.6, C25F6.6, C25H3.8, C40H5.2, ced-5, cki-1, ckk-1, cpb-3, crml-1, D1007.3, D2005.6, ddr-2, del-6, dhs-13, doxa-1, eas-1, F01G12.6, F26A3.1, F34H10.3, F43H9.3, F58B4.6,
fkb-1, fln-2, fozi-1, gakh-1, gex-3, gly-4, gras-1, hgap-2, hipr-1, hmit-1.2, hpk-1, isp-1, klu-2, ksr-2, laf-1, lim-8, lin-14, lin-3, mab-10, max-2, mbl-1, mdt-15, mina-1, mls-2, nck-1,
ndnf-1, nep-16, nhr-100, nhr-120, nhx-8, nrfl-1, obr-1, ocr-2, osta-2, pad-1, phka-1, phosphatase, pld-1, pmr-1, prmn-1, puf-9, R03G5.7, rab-30, rab-39, rab-5, rbg-3, rfgp-1, rpl-36A, scyl-1, sec-11,
sel-5, smap-1, smim-14, sos-1, sto-4, syx-5, T04F8.2, tag-275, tag-68, tdc-1, toca-2, Transketolase, trpp-8, ubh-1, unc-54, vha-16, vha-5, W04G3.5, Y105C5A.15, Y106G6H.14, Y41D4A.4, Y53F4B.12, Y54E10BR.2, ZK632.12, ZK816.1,
ZK858.6, ztf-27, zwl-1
